oxidized pyrimidine nucleobase lesion DNA N-glycosylase activity
Escherichia coli K-12, Gene Ontology annotations

Catalysis of the removal oxidized pyrimidine bases by cleaving the N-C1' glycosidic bond between the oxidized pyrimidine and the deoxyribose sugar. The reaction involves formation of a covalent enzyme-pyrimidine base intermediate. Release of the enzyme and free base by a beta-elimination or a beta, gamma-elimination mechanism results in the cleavage of the DNA backbone 3' of the apyrimidinic (AP) site.

Identifier: GO:0000703
Synonyms: oxidized pyrimidine base lesion DNA N-glycosylase activity
Parent terms: is a oxidized base lesion DNA N-glycosylase activity
Aspect: molecular function
Evidence codes: IBA biological aspect of ancestor; IDA direct assay; IEA electronic annotation

Genes annotated directly (3):
- nei (endonuclease VIII): enables, IDA PMID:8110759; IEA; IBA
- mutM (DNA-formamidopyrimidine glycosylase): enables, IDA PMID:8034633
- nth (endonuclease III): enables, IDA PMID:2669955; IDA PMID:6253795; IDA PMID:6254032; IDA PMID:8218289
